Organism: Rattus norvegicus
Source: Rat Genome Database disease ontology annotations
Evidence codes: ISO sequence orthology

Genes annotated directly (1):
- Il21 (interleukin 21): ISO from OMIM

Disease: common variable immunodeficiency 11
A common variable immunodeficiency that has material basis in homozygous mutation in the IL21 gene on chromosome 4q27.
Identifier: DOID:0081153
Synonyms: CVID11; IMMUNODEFICIENCY, COMMON VARIABLE, 11
Parent terms: is a autosomal recessive disease; is a common variable immunodeficiency
